trachoma
Xenopus laevis, Alliance of Genome Resources disease annotations

A commensal bacterial infectious disease that results in infection located in eye, has material basis in Chlamydia trachomatis (A, B, Ba and C serovars), which is transmitted by contact with eye discharge from the infected person and transmitted by congenital method. The infection causes eyelid to turn inward which makes eyelashes to scratch the cornea.

Identifier: DOID:11265
Synonyms: active stage trachoma; Egyptian ophthalmia; trachoma dubium; trachomas
Parent terms: is a commensal bacterial infectious disease; is a corneal disease; is a chlamydia; is a bacterial conjunctivitis
Evidence codes: IEA electronic annotation

Associated genes (8):
- col1a1.L (collagen, type I, alpha 1 L homeolog): marker via orthology, IEA based on COL1A1 (Hsa)
- col1a1.S (collagen, type I, alpha 1 S homeolog): marker via orthology, IEA based on COL1A1 (Hsa)
- cxcl8a.L (C-X-C motif chemokine ligand 8a gene 1 L homeolog): implicated via orthology, IEA based on CXCL8 (Hsa)
- cxcl8a.S (C-X-C motif chemokine ligand 8a gene 1 S homeolog): implicated via orthology, IEA based on CXCL8 (Hsa)
- il10.L (interleukin 10 L homeolog): implicated via orthology, IEA based on IL10 (Hsa) | marker via orthology, IEA based on IL10 (Hsa)
- il10.S (interleukin 10 S homeolog): marker via orthology, IEA based on IL10 (Hsa) | implicated via orthology, IEA based on IL10 (Hsa)
- tnf.L (tumor necrosis factor L homeolog): implicated via orthology, IEA based on TNF (Hsa)
- tnf.S (tumor necrosis factor S homeolog): implicated via orthology, IEA based on TNF (Hsa)
